Organism: Xenopus laevis
Source: Alliance of Genome Resources disease annotations
Evidence codes: IEA electronic annotation

Associated genes (2):
- alpl.L (alkaline phosphatase, liver/bone/kidney L homeolog): implicated via orthology, IEA based on ALPL (Hsa)
- alpl.S (alkaline phosphatase, liver/bone/kidney S homeolog): implicated via orthology, IEA based on ALPL (Hsa)

Disease: adult hypophosphatasia
A hypophosphatasia that has material basis in a heterozygous or compound heterozygous mutation of the ALPL gene on chromosome 1p36.12.
Identifier: DOID:0110913
Synonyms: mild hypophosphatasia
Parent terms: is a hypophosphatasia
